# mmu-miR-27a-3p

Organism: Mus musculus
Source: Enrichr library miRTarBase 2017
Set type: experimentally supported targets of a microRNA
Resource: http://mirtarbase.mbc.nctu.edu.tw/

Genes (44):
- Bax (BCL2-associated X protein)
- Bbc3 (BCL2 binding component 3)
- Bmp2 (bone morphogenetic protein 2)
- Bmpr1a (bone morphogenetic protein receptor, type 1A)
- Cblb (Cbl proto-oncogene b)
- Csnk1e (casein kinase 1, epsilon)
- Cxcr2 (C-X-C motif chemokine receptor 2)
- Epha4 (Eph receptor A4)
- Fbxw7 (F-box and WD-40 domain protein 7)
- Foxo1 (forkhead box O1)
- Il10 (interleukin 10)
- Irf4 (interferon regulatory factor 4)
- Jph1 (junctophilin 1)
- Lifr (LIF receptor alpha)
- Lrpprc (leucine-rich PPR-motif containing)
- Lsm6 (LSM6 homolog, U6 small nuclear RNA and mRNA degradation associated)
- Mef2c (myocyte enhancer factor 2C)
- Mrpl35 (mitochondrial ribosomal protein L35)
- Neurod6 (neurogenic differentiation 6)
- Odc1 (ornithine decarboxylase, structural 1)
- Pcdhb4 (protocadherin beta 4)
- Pparg (peroxisome proliferator activated receptor gamma)
- Ranbp17 (RAN binding protein 17)
- Ret (ret proto-oncogene)
- Rprd1a (regulation of nuclear pre-mRNA domain containing 1A)
- Runx1 (runt related transcription factor 1)
- Runx2 (runt related transcription factor 2)
- Serpini1 (serine (or cysteine) peptidase inhibitor, clade I, member 1)
- Spp1 (secreted phosphoprotein 1)
- Slco5a1 (solute carrier organic anion transporter family, member 5A1)
- Smad3 (SMAD family member 3)
- Smad5 (SMAD family member 5)
- Smad9 (SMAD family member 9)
- Sox11 (SRY (sex determining region Y)-box 11)
- Sp7 (Sp7 transcription factor 7)
- Srm (spermidine synthase)
- Tcirg1 (T cell, immune regulator 1, ATPase, H+ transporting, lysosomal V0 protein A3)
- Tlr4 (toll-like receptor 4)
- Tmem179 (transmembrane protein 179)
- Trem1 (triggering receptor expressed on myeloid cells 1)
- Ttyh1 (tweety family member 1)
- Wars2 (tryptophanyl tRNA synthetase 2 (mitochondrial))
- Wnt3a (WNT family member 3A)
- Zfp329 (zinc finger protein 329)
